Organism: Mus musculus
Source: Rat Genome Database disease ontology annotations
Further genes annotated only to more specific terms: 420
Evidence codes: IAGP association of genotype and phenotype; IEP expression pattern; IMP mutant phenotype; ISO sequence orthology

Genes annotated directly (353):
- Atm: ISO from ClinVar PMID:17344846
- Kcnt1: ISO from ClinVar PMID:25741868
- Slc26a5: IMP PMID:15319415; ISO PMID:12719379; ISO from CTD PMID:34273409
- Slc19a2: ISO from ClinVar PMID:19643445
- Lins1: ISO from ClinVar PMID:28492532
- Nsd1: ISO from ClinVar PMID:15942875
- Scn5a: ISO from ClinVar PMID:11535573
- Plcg1: ISO from ClinVar PMID:25741868
- Tspear (thrombospondin type laminin G domain and EAR repeats): ISO from ClinVar PMID:30311386
- Smpx: ISO from ClinVar PMID:25741868
- Fryl: ISO from ClinVar PMID:25741868
- Slc29a3 (solute carrier family 29 (nucleoside transporters), member 3): ISO from CTD PMID:20140240
- Tomt: ISO from ClinVar PMID:24033266
- Mymk: ISO from ClinVar PMID:25741868
- Cdh23: ISO from ClinVar PMID:11090341; ISO from ClinVar PMID:18429043
- Tbc1d24: ISO from ClinVar PMID:24033266
- Bcl2l1: ISO from CTD PMID:17697574
- Cx3cr1: IEP PMID:24781382
- Fra10ac1: ISO from ClinVar PMID:25741868
- Rlim: ISO from ClinVar PMID:25741868
- Vps11: ISO from ClinVar PMID:25741868
- Zbtb10 (zinc finger and BTB domain containing 10): ISO from ClinVar PMID:25741868
- Tet1 (tet methylcytosine dioxygenase 1): ISO from ClinVar PMID:25741868
- Col9a2: ISO from ClinVar PMID:28492532
- Suclg1 (succinate-CoA ligase, GDP-forming, alpha subunit): ISO from ClinVar PMID:25741868
- Col4a4 (collagen, type IV, alpha 4): ISO from ClinVar PMID:12028435
- Abhd12: ISO from ClinVar PMID:24027063
- Gaa (glucosidase, alpha, acid): ISO from ClinVar PMID:11071489
- Esr2: IMP PMID:18317592
- Col4a3: ISO from ClinVar PMID:11044206; ISO from ClinVar PMID:25741868
- Myh9: ISO from ClinVar PMID:18059020
- Map3k7: ISO from ClinVar PMID:25741868
- Eps8l2: ISO from ClinVar PMID:25741868
- Col17a1: ISO from ClinVar PMID:16199547
- Espn: ISO from ClinVar PMID:25741868
- Ret: ISO from ClinVar PMID:25741868
- Serpinb6a: ISO from ClinVar PMID:30311386
- P2rx2: ISO from ClinVar PMID:25741868
- Cldn9: ISO from ClinVar PMID:30311386
- Kars1: ISO from ClinVar PMID:25741868
- Col5a1: ISO from ClinVar PMID:28492532
- Ercc6: ISO from CTD PMID:25440059
- Lrp2: ISO from ClinVar PMID:25741868
- Kif14: ISO from ClinVar PMID:25741868
- Atp8a2: ISO from ClinVar PMID:25741868
- Tsc1: ISO from ClinVar PMID:25741868
- Trmt1: ISO from ClinVar PMID:25741868
- Xylt2 (xylosyltransferase II): ISO from ClinVar PMID:26027496
- Hoxa2: ISO from ClinVar PMID:25741868
- Col12a1: ISO from ClinVar PMID:24334604
- Mcph1: ISO from ClinVar PMID:28492532
- Clcn4: ISO from ClinVar PMID:28492532
- Ski: ISO from ClinVar PMID:19114989
- Man2b1: ISO from ClinVar PMID:15035660
- Stat1: ISO from CTD PMID:20712533; ISO from ClinVar PMID:25741868
- Tcf20: ISO from ClinVar PMID:25741868
- Tlr4: ISO from CTD PMID:21148032 | susceptibility, ISO PMID:22662111
- Fgf3: ISO from ClinVar PMID:25432227
- Slitrk6: ISO from ClinVar PMID:28492532
- Tlr9: ISO PMID:22662111
- Fgfr2: ISO from ClinVar PMID:10067911
- Lig4: ISO from ClinVar PMID:11779494
- Barhl1: IMP PMID:12091321
- Taf1: ISO from ClinVar PMID:25741868
- Slc52a3: ISO from ClinVar PMID:25741868
- Lrrc56: ISO from ClinVar PMID:28492532
- Braf: ISO from ClinVar PMID:15035987
- Myh14: ISO from ClinVar PMID:24033266; ISO from ClinVar PMID:25741868
- Slc26a4 (solute carrier family 26, member 4): ISO from ClinVar PMID:10190331; ISO from ClinVar PMID:10700480; ISO from CTD PMID:22116360
- Atp1a3: ISO from ClinVar PMID:24468074
- mt-Ts1: ISO from ClinVar PMID:10094190
- Manba: ISO from ClinVar PMID:12468273
- Mtr: susceptibility, ISO PMID:21385350
- Adnp: ISO from ClinVar PMID:25741868
- Hcn4: ISO from ClinVar PMID:25741868
- Aldh18a1: ISO from ClinVar PMID:25741868
- Actb: ISO from ClinVar PMID:12325076
- Il10: treatment, IMP PMID:21697956; ISO PMID:22644021
- Traf7 (TNF receptor-associated factor 7): ISO from ClinVar PMID:25741868
- Tubb4b: ISO from ClinVar PMID:25741868
- Foxc1 (forkhead box C1): ISO PMID:17653043; ISO from ClinVar PMID:25741868
- Eftud2: ISO PMID:24470203; ISO from ClinVar PMID:25741868
- Rabgap1: ISO from ClinVar PMID:25741868
- Asxl1: ISO from ClinVar PMID:25741868
- Sod1: IMP PMID:16055286; ISO from CTD PMID:11474137
- Col9a1: ISO from ClinVar PMID:24036952
- Ush1g: ISO from ClinVar PMID:24033266; ISO from CTD PMID:30029624
- Myo15a (myosin XVA): ISO from ClinVar PMID:17546645
- Fdxr (ferredoxin reductase): ISO from ClinVar PMID:25741868
- Dnmt1: ISO from CTD PMID:21532572
- Bdp1: ISO from ClinVar PMID:25741868
- Tmie: ISO from ClinVar PMID:12145746; ISO from ClinVar PMID:30311386
- Polr1c: ISO from ClinVar PMID:25741868
- Col1a1: ISO from ClinVar PMID:30311386
- Ercc4 (excision repair cross-complementing rodent repair deficiency, complementation group 4): ISO from ClinVar PMID:20221251
- Cyp17a1: ISO from ClinVar PMID:10720067
- Smad3 (SMAD family member 3): ISO from ClinVar PMID:25741868
- Plcb4: ISO from ClinVar PMID:25741868
- Tnc: ISO from ClinVar PMID:23936043
- Ptprs: ISO from ClinVar PMID:30872814
- Pou4f3: ISO from ClinVar PMID:28492532
- Ush1c: ISO from ClinVar PMID:10973247; ISO PMID:12136232
- Myo6: ISO from ClinVar PMID:12687499; ISO from ClinVar PMID:17576681
- Pax3: ISO from ClinVar PMID:24033266
- Actg1: ISO from ClinVar PMID:11474115; ISO from ClinVar PMID:19477959
- Brca2: ISO from ClinVar PMID:17576681
- Otog (otogelin): ISO from ClinVar PMID:10655058
- Sf3b4 (splicing factor 3b, subunit 4): ISO from ClinVar PMID:25741868
- Foxi1: ISO from ClinVar PMID:25741868
- Pde1c: ISO from ClinVar PMID:25741868
- Map1b: ISO from ClinVar PMID:25741868
- Pex11b: ISO from ClinVar PMID:22581968
- Pde5a: treatment, IMP PMID:22270721
- Atp11a: ISO from ClinVar PMID:25741868
- Rft1: ISO from ClinVar PMID:25741868
- Atoh1: ISO from ClinVar PMID:25741868
- Aff4: ISO from ClinVar PMID:25730767
- Gsdme: ISO from CTD PMID:21782914; ISO from ClinVar PMID:23804846
- Mir96: ISO from CTD PMID:19363478; ISO from ClinVar PMID:30311386
- Spns2: ISO from ClinVar PMID:30311386
- Cav1: ISO from ClinVar PMID:25741868
- Col11a1: ISO from ClinVar PMID:17576681
- Flna (filamin, alpha): ISO from ClinVar PMID:25741868
- Smarca4: ISO from ClinVar PMID:25741868
- Sh3tc2 (SH3 domain and tetratricopeptide repeats 2): ISO from ClinVar PMID:14574644
- Gata2 (GATA binding protein 2): ISO from ClinVar PMID:21892158
- Thbs1: ISO from ClinVar PMID:25741868
- Pou3f4: ISO from ClinVar PMID:19671658
- Pigk: ISO from ClinVar PMID:25741868
- Ids: ISO from ClinVar PMID:10215411
- Atp2b2: ISO from ClinVar PMID:25741868
- Greb1l: ISO from ClinVar PMID:25741868
- Ddx3x: ISO from ClinVar PMID:25741868
- Arfgef1: ISO from ClinVar PMID:25741868
- Col9a3: ISO from ClinVar PMID:28492532
- Rpgr: ISO from CTD PMID:12920075
- Gata3: ISO from ClinVar PMID:25741868
- Cul4b: ISO from ClinVar PMID:10978355
- Gfer (growth factor, augmenter of liver regeneration): ISO from ClinVar PMID:28492532
- Tlk2: ISO from ClinVar PMID:28492532
- Rdx: ISO from ClinVar PMID:30311386
- Slc33a1: ISO from CTD PMID:22243965
- Mast1 (microtubule associated serine/threonine kinase 1): ISO from ClinVar PMID:25741868
- Hgf: ISO PMID:14630698; ISO from ClinVar PMID:30311386
- Npc1: ISO from ClinVar PMID:28492532
- Chrnb2 (cholinergic receptor nicotinic beta 2 subunit): ISO from ClinVar PMID:26467025
- Diaph1 (diaphanous related formin 1): ISO from ClinVar PMID:28492532
- Msrb3: ISO from CTD PMID:21782914; ISO from ClinVar PMID:25741868
- Foxg1: ISO from ClinVar PMID:28492532
- Col2a1: ISO from ClinVar PMID:16755660; ISO from ClinVar PMID:25741868
- Chsy1: ISO from ClinVar PMID:30872814
- Atp6v1b1: ISO from ClinVar PMID:16769747; ISO from ClinVar PMID:25741868
- Ercc3 (excision repair cross-complementing rodent repair deficiency, complementation group 3): ISO from ClinVar PMID:16947863
- Mpzl2: ISO from ClinVar PMID:25741868
- Ptprq: ISO from ClinVar PMID:25741868
- Chit1: ISO from ClinVar PMID:25741868
- Psap: ISO from ClinVar PMID:18429043
- Ryr1 (ryanodine receptor 1, skeletal muscle): ISO from ClinVar PMID:18813041
- Ildr1: ISO from ClinVar PMID:15641023; ISO from ClinVar PMID:21255762
- Kcnq4: ISO from ClinVar PMID:10369879
- Nog: ISO from ClinVar PMID:16532400
- Smc1a: ISO from ClinVar PMID:20635401
- Wdr81: ISO from ClinVar PMID:25741868
- Ddx11: ISO from ClinVar PMID:25741868
- Tlr2: susceptibility, ISO PMID:22662111
- Mecp2: ISO from ClinVar PMID:11007980
- Ift57: ISO from ClinVar PMID:25741868
- Twnk (twinkle mtDNA helicase): ISO from ClinVar PMID:25741868
- Tcf12: ISO from ClinVar PMID:25741868
- Mrps34: ISO from ClinVar PMID:25741868
- Pdzd7: ISO from ClinVar PMID:17576681
- Ehmt1: ISO from ClinVar PMID:25741868
- Esrrb: ISO from ClinVar PMID:25741868
- Tmc1: ISO from ClinVar PMID:11850618
- Lmx1a: ISO from ClinVar PMID:25741868; ISO from CTD PMID:29971487
- Bcorl1: ISO from ClinVar PMID:25741868
- Arid1b: ISO from ClinVar PMID:21801163
- Ntf3: ISO from CTD PMID:18024279
- Chd7: ISO from ClinVar PMID:15300250
- Camta1: ISO from ClinVar PMID:25741868
- Pogz: ISO from ClinVar PMID:22542183
- Mvk: ISO from ClinVar PMID:25741868
- Loxhd1: ISO from ClinVar PMID:19732867
- Col1a2 (collagen, type I, alpha 2): ISO from ClinVar PMID:16705691
- Son: ISO from ClinVar PMID:25741868
- Gjb6: IMP PMID:12490528; ISO PMID:19173109; ISO PMID:20858605; 1 more
- Wfs1: ISO from ClinVar PMID:11161832; ISO from ClinVar PMID:11295831
- Kif11: ISO from ClinVar PMID:25741868
- mt-Atp6: ISO from ClinVar PMID:19626676
- Prelp: ISO from ClinVar PMID:25741868
- Fbn1: ISO from ClinVar PMID:15062093
- Slc12a2: ISO from ClinVar PMID:25741868; ISO from ClinVar PMID:32294086
- Neb: ISO from ClinVar PMID:25741868
- Tcof1: ISO from ClinVar PMID:30311386
- Triobp: ISO from ClinVar PMID:16385457
- Pi4ka: ISO from ClinVar PMID:25741868
- Mau2: ISO from ClinVar PMID:25741868
- Myo7a: ISO from ClinVar PMID:10094549
- Six1: IAGP PMID:19389353; ISO from ClinVar PMID:10777717; ISO PMID:15141091
- Mitf: ISO from ClinVar PMID:16199547
- Otogl: ISO from ClinVar PMID:17576681
- Chd4 (chromodomain helicase DNA binding protein 4): ISO from ClinVar PMID:25741868
- Dmxl2 (Dmx-like 2): ISO from ClinVar PMID:25741868
- Tjp2: ISO from CTD PMID:21782914; ISO from ClinVar PMID:25741868
- Elmod3: ISO from ClinVar PMID:25741868
- Cacna2d2: ISO from CTD PMID:27798183
- Adgrv1: ISO from ClinVar PMID:19357117
- Kcnq1: ISO from ClinVar PMID:10024302
- Nav3: ISO from ClinVar PMID:25741868
- Dpf2: ISO from ClinVar PMID:29429572
- Hnrnpk (heterogeneous nuclear ribonucleoprotein K): ISO from ClinVar PMID:25741868
- Csnk2a1 (casein kinase 2, alpha 1 polypeptide): ISO from ClinVar PMID:11574463
- Kmt2d: ISO from ClinVar PMID:25741868
- Kynu: ISO from ClinVar PMID:25741868
- Ep300: ISO from ClinVar PMID:25741868
- Sh3pxd2b: ISO from CTD PMID:19669234
- Fgfr3: ISO from ClinVar PMID:10671061
- Marveld2: ISO from ClinVar PMID:16199547; ISO from ClinVar PMID:17186462
- Fga: ISO from ClinVar PMID:25741868
- Cabp2 (calcium binding protein 2): ISO from ClinVar PMID:25741868
- Grxcr1 (glutaredoxin, cysteine rich 1): ISO from ClinVar PMID:25802247
- Alms1: ISO from ClinVar PMID:11941370
- Col11a2: ISO from ClinVar PMID:15372529; ISO from ClinVar PMID:16033917
- Rnaseh2b: ISO from ClinVar PMID:16845400
- Tmprss3: ISO from ClinVar PMID:11137999
- Ldlr: ISO from ClinVar PMID:10735632
- Ryr2: ISO from ClinVar PMID:23861362
- Pten: ISO from ClinVar PMID:23161105
- Cacna1d: ISO from ClinVar PMID:16199547
- Mthfr: susceptibility, ISO PMID:21385350
- Clic5: ISO from ClinVar PMID:30311386
- mt-Tl1: ISO from ClinVar PMID:10799437
- Mtor: ISO from ClinVar PMID:23636326
- Diaph3: ISO from ClinVar PMID:28492532
- Hbb-b1: ISO from ClinVar PMID:11830454
- Rps6ka3: ISO from ClinVar PMID:25741868
- Dip2c: ISO from ClinVar PMID:25741868
- Notch2: ISO from ClinVar PMID:19445024
- Sqstm1: ISO from ClinVar PMID:17188686
- G6pdx: ISO from ClinVar PMID:10221015
- Myo3a: ISO from ClinVar PMID:28492532
- Bmp4: IMP PMID:17275231
- Crebbp (CREB binding protein): ISO from ClinVar PMID:25741868
- Opa1: ISO from ClinVar PMID:25741868
- Gjb2 (gap junction protein, beta 2): ISO from ClinVar PMID:10049954; ISO PMID:19173109; ISO PMID:20601923; 3 more
- Nars2: ISO from ClinVar PMID:25741868
- Dmd: ISO from ClinVar PMID:25741868
- Pdgfrb: ISO from ClinVar PMID:25741868
- H2-Q4: ISO PMID:15855027
- F2: ISO from ClinVar PMID:20301327
- Ago2: ISO from ClinVar PMID:25741868
- Tprn: ISO from ClinVar PMID:28492532
- Echs1: ISO from ClinVar PMID:25741868
- Ano5: ISO from ClinVar PMID:22336395
- Cic: ISO from ClinVar PMID:25741868
- Huwe1: ISO from ClinVar PMID:25741868
- Bmp2: ISO from ClinVar PMID:25741868
- Ucp2: ISO PMID:22543089
- Polr1d: ISO from ClinVar PMID:30311386
- Cacna1h: ISO from ClinVar PMID:15048902
- Recql4: ISO from ClinVar PMID:12734318
- Magel2 (MAGE family member L2): ISO from ClinVar PMID:25741868
- Pold1: ISO from ClinVar PMID:25741868
- Arc: ISO PMID:18524887 | treatment, ISO PMID:18607918
- Nexmif: ISO from ClinVar PMID:25741868
- Pcdh15: ISO from ClinVar PMID:28492532; ISO from CTD PMID:30029624
- Otof: ISO from ClinVar PMID:12525542
- Pdhx: ISO from ClinVar PMID:28492532
- Clrn1: ISO from ClinVar PMID:11524702
- Ireb2: ISO from ClinVar PMID:25741868
- Pkd1: ISO from ClinVar PMID:22508176
- Axin2: ISO from ClinVar PMID:25741868
- Tnf: IEP PMID:22001951
- Eya1: ISO from ClinVar PMID:10464653
- Kcnq5: ISO from ClinVar PMID:25741868
- Strc: ISO from ClinVar PMID:24033266
- Dhx30: ISO from ClinVar PMID:28327206
- mt-Co2: ISO from ClinVar PMID:25741868
- Sin3a: ISO from ClinVar PMID:25741868
- Runx1: ISO from ClinVar PMID:23753029
- Sema3f: ISO from ClinVar PMID:30311386
- Tmem67 (transmembrane protein 67): ISO from ClinVar PMID:20232449
- Krit1: ISO from ClinVar PMID:25741868
- Mboat7: ISO from ClinVar PMID:25741868
- Grhl2: ISO from ClinVar PMID:30311386
- Yars2: ISO from ClinVar PMID:25741868
- Pus7: ISO from ClinVar PMID:25741868
- Grin2b (glutamate receptor, ionotropic, NMDA2B (epsilon 2)): ISO from ClinVar PMID:28492532
- Capn15: ISO from ClinVar PMID:25741868
- Ampd2: ISO from ClinVar PMID:25741868
- Champ1 (chromosome alignment maintaining phosphoprotein 1): ISO from ClinVar PMID:23020937
- Pls1: ISO from ClinVar PMID:25741868
- Ush2a: IMP PMID:17360538; ISO from ClinVar PMID:10729113
- Yars1: ISO from ClinVar PMID:25741868
- Pqbp1: ISO from ClinVar PMID:21267006
- Slc34a3: ISO from ClinVar PMID:25741868
- Eps8: ISO from ClinVar PMID:25741868
- Tgfbr2: ISO from ClinVar PMID:25741868
- Ptpn11: ISO from ClinVar PMID:11704759
- Stag2: ISO from ClinVar PMID:25741868
- Abca4: ISO from ClinVar PMID:10958761
- Pnpo: ISO from ClinVar PMID:17216302
- Col4a5: ISO from ClinVar PMID:11223851
- Clrn2: ISO from ClinVar PMID:25741868
- Cib2: ISO from ClinVar PMID:25741868
- Nfib: ISO from ClinVar PMID:25741868
- Pdha1: ISO from ClinVar PMID:21914562
- Apoe: ISO from CTD PMID:19738398
- Myh7: ISO from ClinVar PMID:12707239
- Gjb3: ISO from ClinVar PMID:11309368
- Lrsam1: ISO from ClinVar PMID:25741868
- Prkg1: IMP PMID:22270721
- Bdnf: ISO PMID:18524887
- Rtn4ip1: ISO from ClinVar PMID:28492532
- Dhcr7: ISO from ClinVar PMID:11241839
- Bsnd: ISO from ClinVar PMID:11734858
- Ebf3: ISO from ClinVar PMID:25741868
- Fbn2: ISO from ClinVar PMID:24033266
- Phka2 (phosphorylase kinase alpha 2): ISO from ClinVar PMID:17576681
- Otoa: ISO from ClinVar PMID:24033266
- Ucp3: ISO PMID:22543089
- Coasy: ISO from ClinVar PMID:25741868
- Whrn: ISO from ClinVar PMID:12833159
- Mycbp2: ISO from ClinVar PMID:25741868
- Srcap: ISO from ClinVar PMID:23621943
- Cln8: ISO from ClinVar PMID:28492532
- Pnpt1: ISO from ClinVar PMID:25741868
- Aire: ISO from ClinVar PMID:25741868
- Adamts2: ISO from ClinVar PMID:28492532
- Zbtb20: ISO from ClinVar PMID:25017102
- Dennd2b: ISO from ClinVar PMID:25741868
- Polg: ISO from ClinVar PMID:15477547
- Gjb4 (gap junction protein, beta 4): ISO from ClinVar PMID:25741868
- Stub1: ISO from ClinVar PMID:24719489
- Prps1: ISO from ClinVar PMID:28967191
- Snx14 (sorting nexin 14): ISO from ClinVar PMID:25439728
- Psat1 (phosphoserine aminotransferase 1): ISO from ClinVar PMID:25741868
- Lhfpl5: ISO from ClinVar PMID:16459341
- Ankrd11: ISO from ClinVar PMID:25741868
- Hexa: ISO from ClinVar PMID:10083731
- Atp6v0a4: ISO from ClinVar PMID:12414817
- Rhox10: ISO from ClinVar PMID:21681106
- Gipc3: ISO from ClinVar PMID:25741868
- Zfp532: ISO from ClinVar PMID:25741868
- Cacna1g: ISO from ClinVar PMID:25741868
- Vwf: ISO from ClinVar PMID:12649144
- Setd5: ISO from ClinVar PMID:24680889
- Pjvk: ISO from ClinVar PMID:16804542
- Map3k1: ISO from ClinVar PMID:25741868
- Cx3cl1: IEP PMID:24781382
- Nlrp3: ISO from ClinVar PMID:11687797
- Cftr (CF transmembrane conductance regulator): ISO from ClinVar PMID:11186891
- Gnas: ISO from ClinVar PMID:17161328

Genes annotated directly: ISO from ClinVar (52):
Arid1a, Ash1l, Atad3a, B4galnt1, Col4a1, Col4a2, Col4a6, Csnk2b, Ctcf, Ddhd1, Dock3, Ednrb, Eral1, Ercc2, Fat4, Gab1, Gabra6, Gpsm2, Hnrnpu, Il1rapl1, Ints1, Kansl1, Kcnj10, Kdm6a, Kif5b,
Ltbp4, Lztr1, Matr3, Mbd5, Naa30, Ndufa12, Nfia, Oxr1, Plxna3, Pnpla6, Porcn, Prmt7, Rmnd1, Satb2, Scaf1, Scaper, Smc3, Sox9, Syne4, Tbce, Tbl1xr1, Tecta, Telo2, Tgfbr1, Togaram2,
Ube2a, Usp9x

Shown not to apply (2):
- Gja1 (gap junction protein, alpha 1)
- Slc26a5 : no association, ISO PMID:16086836

Disease: Hearing Loss
A general term for the complete or partial loss of the ability to hear from one or both ears.
Identifier: DOID:9004538
Synonyms: Hearing Impairment; Hypoacuses; Hypoacusis
Parent terms: is a Hearing Disorders
Child terms with annotated genes: Mitchell syndrome (1); ICHAD syndrome (1); Ehlers-Danlos syndrome kyphoscoliotic type 2 (1); short stature, hearing loss, retinitis pigmentosa, and distinctive facies (1); neurodevelopmental disorder with poor growth, spastic tetraplegia, and hearing loss (1); LADD syndrome (3); camptodactyly-tall stature-scoliosis-hearing loss syndrome (1); uveal coloboma-cleft lip and palate-intellectual disability (1); Behr syndrome (1); midface hypoplasia, hearing impairment, elliptocytosis, and nephrocalcinosis (1); sensorineural hearing loss (557); Combined Cerebellar and Peripheral Ataxia with Hearing Loss and Diabetes Mellitus (1); Cone-Rod Dystrophy and Hearing Loss (2); NEURODEVELOPMENTAL DISORDER WITH HEARING LOSS AND SPASTICITY (1); Unilateral Hearing Loss (10); Odontochondrodysplasia 2 with Hearing Loss and Diabetes (1); Peripheral Neuropathy, Myopathy, Hoarseness, and Hearing Loss (1); Hearing Loss, Mixed Conductive-Sensorineural (1); Conductive Hearing Loss (10); Microtia, Hearing Impairment, and Cleft Palate (1); Osteootohepatoenteric Syndrome (1); neurodevelopmental disorder with hearing loss, seizures, and brain abnormalities (1); Congenital Cataracts, Hearing Loss, and Neurodegeneration (1); Bilateral Hearing Loss (8); BRANCHIAL ARCH ABNORMALITIES, CHOANAL ATRESIA, ATHELIA, HEARING LOSS, AND HYPOTHYROIDISM SYNDROME (1); Mitochondrial Progressive Myopathy with Congenital Cataract, Hearing Loss, and Developmental Delay (2); Cataracts, Hearing Impairment, Nephrotic Syndrome, and Enterocolitis (1); High-Frequency Hearing Loss (2); ATAXIA, PROGRESSIVE SEIZURES, MENTAL DETERIORATION, AND HEARING LOSS (1); Deafness (278); Deafness, Congenital Heart Defects, and Posterior Embryotoxon (1); CLEFT LIP AND PALATE-CRANIOFACIAL DYSMORPHISM-CONGENITAL HEART DEFECT-HEARING LOSS SYNDROME (1)
